Organism: Homo sapiens
Source: ChEA3 tissue library, prostate
Content: genes co-expressed with the factor in samples of this tissue

Co-expressed genes (300):
VMP1, NFKBIZ, ATF3, EMP1, NDEL1, YBX3, RP11-437B10.1, RP11-631M6.3, WEE1, TRIB1, ZFP36, EGR2, RPL29P14, AC010240.2, EGR1, TGIF1, FRMD4B, IRF1, FOSB, CHD2, RASGEF1B, MIDEAS, TATDN1P1, AC159540.14, NPIPB4,
SOCS2, TPM4, MCL1, ATP5PDP4, NDUFS5P1, RP11-347C12.1, NR4A2, TSC22D2, SLC2A3, PELI1, TCF7L2, SMG1P7, FAM133B, NR4A3, PRSS48, SMG1, RP11-420A21.1, RNF144B, USP53, PDLIM3, PRKCH, TIPARP, PLEKHA1, MMP19, ATXN7,
LRRTM2, EGR3, DIP2C-AS1, RP11-745A24.1, DNMBP, BHLHE40, ADAMTSL4, RGPD6, OR51C1, ETF1P2, PITPNC1, REL, B3GNT5, CLEC2D, HELB, MAML2, ARIH1, RORA, LRRC4, LRRFIP1, NFIL3, NOTCH2NLA, RP11-391L3.5, SMG1P3, RAP1B,
MARK2P8, BTG2, AC009060.1, ATXN1, MRPL37P1, AMPD3, JMJD1C, ZNF277, PNRC1, FOXO1, ATP6V0E1P1, PRDX3P1, TVP23C, AF111168.1, RUFY3, PGM2L1, CEP95, YPEL2, DICER1, RFFL, CA5B, AK3P5, MACF1, AMN1, ADAMTS4,
SCHIP1, ARID5B, RBM47, CTD-2024I7.1, LRCH1, ISG20, TCIM, ARID3B, FOS, PLAGL1, SLC22A5, CARINH, ZNF331, KIAA1217, ATXN3, ELF2, SPATA31G1, RPL4P6, BAZ2B, KMT2A, CYB5R4, RP11-106E7.1, ITPKC, MTUS1, CFLAR,
AL049758.2, KCNK6, AKR1B15, ZNF292, AC016549.1, ARAP2, RPGR, ETV6, SYTL4, GADD45B, KLF3, ADAMTS9, RP11-9J18.1, LETM2, FRMD4A, SPATA6L, SUMO2P8, ANKRD36, RPS12P26, RP11-571F15.2, TCP11L2, AKAP13, RRBP1, PCF11, ZNF274,
SLMAP, MFSD1P1, FOSL2, ZNF460, ADGRE2, KCNJ10, AOPEP, NPM1P26, ANKLE1, CYLD, TCF7, ACOT11, RP11-254B13.4, PLEKHG2, QRSL1P3, DENND4A, WSB1, PDE6A, SLC25A27, RNF152, ENO1P3, CLCF1, ERC1, CD44, CACNB2,
RP11-274B21.1, PCSK7, ALPK1, SYT2, RP11-551L14.4, CNKSR3, CHP2, ZNF655, INO80C, PLA2R1, LPAR6, SOD2, ZNF562, TNFAIP3, ITPRIP, AC092881.1, RP11-455G16.1, TSSC2, TSHZ2, INO80D, RP11-15J10.8, HIPK3, PMM2, SIK3, TSPAN19,
ARHGAP21, KDM6B, RIMKLB, NR4A1, ARL5B, BCL6, RP11-2J18.1, HIVEP1, DST, ZNF571, RP11-16E23.4, ALDH1A3, RGPD5, SMG1P1, NFE2L2, SPDYA, RBMS1, OLA1P3, MDM4, BACH1, KLF8, FAM107B, KDM7A, C4BPB, MYORG,
RP11-812I20.2, PIGA, KLF4, WDFY2, AC008072.1, LHFPL5, AC073333.1, NFATC2, NT5DC3, AHNAK, AC002366.3, GPR183, HSPE1P26, ALOX12P2, STAG3, RC3H1, STK17B, SMG1P4, NIPBL, FDPSP3, POC1B, ITK, RP11-117N2.2, ERRFI1, JUN,
AL023806.1, RP11-188C12.2, HSPD1P11, RNF217, PTCHD1, FBXO32, LINC02898, USP6NL, AP000347.2, SECISBP2, DCUN1D3, TRIM38, FNIP2, AC007327.6, DLC1, CBLB, FAM47E, BEST1, KLF7, YBX1P8, OLR1, CHD7, TLNRD1, SHPRH, ZNF200,
RIC3, CDRT4, REV3L, AC017081.1, AC017081.3, RGPD8, APOL4, ACSM2A, DIS3, H2AZP1, GSAP, ALG11, RP11-203I2.2, BCO2, LYST, ADAM28, DNHD1, PAPPA, AHI1, RP11-453N18.1, MTCYBP3, NBPF9, NSUN7, ZNF440, WDR27

Transcription factor: KLF6 (KLF transcription factor 6)
